# MAMLD1

Organism: Homo sapiens
Source: miEAA, NPInter mature

microRNAs (6):
- hsa-miR-146b-3p
- hsa-miR-3188
- hsa-miR-3164
- hsa-miR-4283
- hsa-miR-432-3p
- hsa-miR-890
